Gene set: Hepatitis C virus genotype 3 NS2
Species: Homo sapiens
Database: Enrichr library Virus-Host PPI P-HIPSTer 2020
Set type: human proteins that interact, or are predicted to interact, with a virus or viral protein
Resource: http://phipster.org/

Genes (16):
VCAM1, ARHGEF4, ESR1, BAG3, ATM, GRB2, SRC, TERF2, STAT1, STAT3, EP300, KIR3DS1, BRCA1, TERF1, FN1, HSPA4
